Disease: craniosynostosis 1
Species: Mus musculus
Database: Alliance of Genome Resources disease annotations
Description: A craniosynostosis that has material basis in heterozygous mutation in the TWIST1 gene on chromosome 7p21.
Identifier: DOID:0061010
Synonyms: craniosynostosis type 1; CRS1; TWIST1-related craniosynostosis
Parent terms: is a autosomal dominant disease; is a craniosynostosis
Evidence codes: IEA electronic annotation

Associated genes (1):
- Twist1 (twist basic helix-loop-helix transcription factor 1): implicated via orthology, IEA based on TWIST1 (Hsa)
